# NEVUS, EPIDERMAL (disorder)

Organism: Homo sapiens
Source: Enrichr library DisGeNET
Set type: genes associated with a disease
Resource: https://www.disgenet.org

Genes (11):
- AKT1 (AKT serine/threonine kinase 1)
- COL7A1 (collagen type VII alpha 1 chain)
- FGF23 (fibroblast growth factor 23)
- FGFR3 (fibroblast growth factor receptor 3)
- HRAS (HRas proto-oncogene, GTPase)
- KRAS (KRas proto-oncogene, GTPase)
- KRT1 (keratin 1)
- KRT10 (keratin 10)
- NRAS (NRAS proto-oncogene, GTPase)
- PIK3CA (phosphatidylinositol-4,5-bisphosphate 3-kinase catalytic subunit alpha)
- PTEN (phosphatase and tensin homolog)
